microRNA set: regulation of proton-transporting ATPase activity, rotational mechanism (GO:0010849)
Species: Homo sapiens
Database: miEAA, GO Annotations indirect mature

microRNAs (34):
hsa-miR-193b-3p, hsa-miR-195-3p, hsa-miR-320a-3p, hsa-miR-4781-5p, hsa-miR-5007-5p, hsa-miR-16-5p, hsa-miR-665, hsa-miR-124-3p, hsa-miR-4477a, hsa-miR-27b-3p, hsa-miR-513a-5p, hsa-miR-4476, hsa-miR-128-3p, hsa-miR-4678, hsa-miR-4795-3p, hsa-miR-338-5p, hsa-miR-21-5p, hsa-miR-4438, hsa-miR-766-5p, hsa-miR-625-5p, hsa-miR-4733-5p, hsa-miR-32-3p, hsa-miR-6876-5p, hsa-miR-216a-3p, hsa-miR-4695-3p,
hsa-miR-6787-3p, hsa-miR-615-3p, hsa-miR-7-5p, hsa-miR-3681-3p, hsa-miR-27a-3p, hsa-miR-193a-3p, hsa-miR-16-2-3p, hsa-miR-3156-5p, hsa-miR-126-5p
